microRNA set: IGF1
Species: Homo sapiens
Database: miEAA, miRTarBase mature

microRNAs (94):
- hsa-let-7e-5p
- hsa-let-7i-5p
- hsa-miR-1-3p
- hsa-miR-10a-3p
- hsa-miR-1273h-5p
- hsa-miR-1277-5p
- hsa-miR-128-3p
- hsa-miR-129-5p
- hsa-miR-1305
- hsa-miR-130b-3p
- hsa-miR-130b-5p
- hsa-miR-133a-3p
- hsa-miR-149-3p
- hsa-miR-18b-5p
- hsa-miR-190a-3p
- hsa-miR-190a-5p
- hsa-miR-190b-5p
- hsa-miR-199a-3p
- hsa-miR-211-3p
- hsa-miR-214-5p
- hsa-miR-223-5p
- hsa-miR-24-3p
- hsa-miR-26a-5p
- hsa-miR-26b-5p
- hsa-miR-27a-3p
- hsa-miR-28-5p
- hsa-miR-297
- hsa-miR-299-3p
- hsa-miR-29a-3p
- hsa-miR-302a-5p
- hsa-miR-3065-5p
- hsa-miR-30b-3p
- hsa-miR-30c-1-3p
- hsa-miR-30c-2-3p
- hsa-miR-3122
- hsa-miR-3197
- hsa-miR-3689a-3p
- hsa-miR-3689b-3p
- hsa-miR-3689c
- hsa-miR-3689d
- hsa-miR-377-5p
- hsa-miR-3913-5p
- hsa-miR-3929
- hsa-miR-421
- hsa-miR-4273
- hsa-miR-4284
- hsa-miR-4478
- hsa-miR-450a-1-3p
- hsa-miR-455-3p
- hsa-miR-4649-3p
- hsa-miR-4662a-3p
- hsa-miR-4711-3p
- hsa-miR-4728-5p
- hsa-miR-4753-3p
- hsa-miR-483-3p
- hsa-miR-485-5p
- hsa-miR-5011-5p
- hsa-miR-505-3p
- hsa-miR-539-5p
- hsa-miR-567
- hsa-miR-574-5p
- hsa-miR-576-5p
- hsa-miR-603
- hsa-miR-6086
- hsa-miR-6134
- hsa-miR-6499-3p
- hsa-miR-6513-5p
- hsa-miR-6514-3p
- hsa-miR-6516-5p
- hsa-miR-665
- hsa-miR-6739-3p
- hsa-miR-6765-5p
- hsa-miR-6771-3p
- hsa-miR-6779-5p
- hsa-miR-6780a-5p
- hsa-miR-6785-5p
- hsa-miR-6788-5p
- hsa-miR-6799-5p
- hsa-miR-6811-3p
- hsa-miR-6840-3p
- hsa-miR-6847-3p
- hsa-miR-6851-5p
- hsa-miR-6867-5p
- hsa-miR-6880-5p
- hsa-miR-6883-5p
- hsa-miR-6884-5p
- hsa-miR-7106-5p
- hsa-miR-7156-5p
- hsa-miR-7159-5p
- hsa-miR-7160-5p
- hsa-miR-7847-3p
- hsa-miR-7977
- hsa-miR-887-5p
- hsa-miR-98-5p
